Kinase: SGK1 (serum/glucocorticoid regulated kinase 1)
Species: Homo sapiens
Database: KEA3, The Kinase Library library
Content: substrates predicted from peptide-array kinase motifs

Predicted substrates (830):
AANAT ABLIM1 ABLIM3 ACAP1 ACTL8 ADCY5 ADRB1 AEBP2 AGAP2 AHNAK AICDA AKAP12 AKAP17A AKAP5 AKAP9 AKNA ALKBH5 ALOX5 ALPK3 ALYREF ANKRD2 ANKRD33B ANKS1A APAF1 APOBEC3B
APTX AQP2 ARHGAP11A ARHGAP17 ARHGAP19 ARHGAP20 ARHGAP21 ARHGAP23 ARHGAP35 ARHGAP39 ARHGAP45 ARHGAP9 ARHGEF12 ARHGEF17 ARHGEF18 ARHGEF2 ARHGEF26 ARHGEF5 ARID3A ARID4A ARID5B ASH1L ATF1 ATF7 ATF7-NPFF
ATF7IP ATG16L2 ATL2 ATOSB ATP1A1 ATP1B4 ATR ATRX ATXN1 ATXN7 ATXN7L2 AURKA AURKB AURKC BAG6 BAHCC1 BAHD1 BCORL1 BCR BEGAIN BEST1 BICDL2 BIVM BMAL1 BMI1
BMP2K BNC1 BOD1L1 BORCS6 BRAF BRCA1 BRD1 BRD2 BRWD3 BTK CA9 CAAP1 CABLES1 CACNA1C CALD1 CAMK2A CAMKK1 CAMKK2 CAMSAP2 CAPN1 CAPN2 CASKIN1 CASKIN2 CASP9 CBARP
CCDC120 CCDC80 CCDC86 CCDC88A CCM2L CCPG1 CD163L1 CD74 CDC25A CDC25B CDC26 CDC42BPA CDCA2 CDCA7 CDK11B CDK12 CDK13 CDK14 CDK16 CDK17 CDK18 CDK9 CDKN1A CDKN1B CDKN1C
CDR2L CENPA CEP128 CEP170 CEP170B CFTR CGAS CGNL1 CHD1 CHD4 CHD8 CHERP CHKB CIC CLASP1 CLDN23 CLDN5 CLK1 CLK2 CLK3 CLK4 CLN3 COIL COL16A1 COMMD3-BMI1
CRACDL CRACR2B CREBZF CRYBG1 CRYBG3 CTDP1 CTDSPL2 CTIF CTNNB1 CTR9 CUL4A CUX1 CWC22 CX3CR1 DAAM2 DAPK3 DCAF10 DDA1 DDX20 DENND4A DEPDC5 DEPTOR DGAT1 DGKZ DGUOK
DISP2 DLC1 DLGAP4 DMAP1 DMXL1 DMXL2 DONSON DR1 DRD4 DSN1 DSP DUOX1 DUSP7 DUSP9 DVL2 EDC3 EFNB2 EFS EHBP1L1 EI24 EIF4G1 EMD EML3 EMSY EOMES
EP400 EPB41L4A EPS15L1 ERBB2 ERMP1 ESR1 ESR2 ETV1 ETV5 EVI5 EYA1 FAM47A FBXO41 FBXO42 FGF2 FHIP1B FHOD1 FHOD3 FILIP1 FKBP15 FLII FLNA FOXO1 FOXO4 FOXP1
FOXP4 FRAT1 FRMD4B FUS GAB2 GABRB1 GABRB3 GALNT5 GANAB GARRE1 GAS2L1 GAS7 GATA1 GATA2 GFPT1 GFPT2 GLI2 GOLGA3 GOLGA8H GOLGA8J GOLGA8K GOLGA8M GOLGA8T GON4L GPATCH2
GPBP1 GPBP1L1 GPR15 GPR161 GRID2IP GRIN1 GRIP2 GRK7 GRM7 GRN GRWD1 GTF2F1 GTF3C1 GTSE1 H2BC3 HBP1 HDAC7 HDGFL2 HEATR3 HERC1 HERC2 HEXD HEXIM1 HIRA HLA-A
HLCS HMGXB4 HNRNPU HPS5 HSD17B11 HSP90AB1 HUWE1 IBTK IER2 IER3 IFI16 IL1A ILDR1 ILF3 ILK IMMT INAVA INCENP INF2 INO80E INTS3 IQGAP2 IRAG2 IRF2BP1 IRF2BP2
IRF2BPL IRS1 IRS2 IRS4 ITPKB ITPR2 ITPR3 IWS1 JADE2 JMJD6 JPH1 KANK1 KAT6A KATNIP KCNH2 KCNJ1 KCNJ16 KCNK3 KCNK5 KCNK9 KCNMB4 KCNN2 KCNQ1 KDM3B KDM5A
KIAA1217 KIAA1671 KIF13B KIF14 KIF1C KIF23 KIF27 KIF2A KIF3A KIF4A KMT2A KMT2B KMT2D KNL1 KNOP1 KRTCAP3 KSR2 LAG3 LARP1 LARP1B LARP4B LARP7 LATS2 LDB1 LEMD2
LIMCH1 LIMK1 LIMK2 LIN9 LIPE LLGL2 LMO7 LRCH3 LRCH4 LRIF1 LRP4 LRRFIP1 LRRFIP2 LTF LURAP1 LYAR LYL1 LYST MACF1 MAP2 MAP3K11 MAP3K2 MAP3K7 MAP4K1 MAP4K4
MAP7D1 MAPKAP1 MARCKS MARK1 MARK3 MARK4 MAST1 MAST2 MAST4 MATR3 MAZ MCOLN1 MCOLN2 MED14 MEPCE MEX3C MEX3D MICAL3 MICALL1 MIDEAS MIER1 MIIP MINK1 MKI67 MLLT3
MLPH MLXIPL MORC3 MPHOSPH8 MPIG6B MTCL1 MTMR10 MTMR14 MTSS1 MTUS1 MUC16 MVD MYBPC3 MYD88 MYH15 MYLK2 MYO10 MYO1E MYO1F MYO3A MYO5B MYO9B NADK NCBP1 NCF1
NCK1 NCK2 NCOA1 NCOA6 NCOR1 NCOR2 NEBL NELFA NEO1 NES NET1 NFATC1 NFATC2 NFATC4 NGEF NHS NHSL3 NIN NLGN2 NLGN4X NOLC1 NOP2 NOP56 NOPCHAP1 NOS3
NOXA1 NRDC NSD1 NSD2 NUFIP2 NUMA1 NUP93 OBSCN OCIAD1 ORAI1 ORC1 ORC3 OSBPL5 OTOP3 OXR1 P2RY2 P3H3 P4HA1 PABIR1 PABIR2 PAK3 PAK4 PAK6 PANK2 PARD3
PBRM1 PCF11 PCGF2 PCLO PCM1 PCNT PCNX1 PDCD11 PDCD4 PDE3A PDE3B PDE4DIP PDLIM5 PDS5B PELI1 PFKFB2 PFKP PHB2 PHC2 PHC3 PHETA1 PHF14 PHF2 PHF20 PHF24
PHF3 PHLDB1 PHLDB2 PHLPP2 PHRF1 PIANP PIGB PIK3R4 PIK3R5 PIP5K1B PIP5K1C PITPNB PITPNC1 PITPNM1 PITPNM2 PITPNM3 PKD2 PLCB3 PLCG2 PLCL1 PLCL2 PLD1 PLEC PLEKHA3 PLEKHA6
PLEKHG2 PLIN5 PLK1 PLK3 PLPP6 PLPP7 PLXDC2 PLXNB1 PNN POLR3C POM121 POM121C POU2F1 POU2F3 POU5F1 PPARGC1A PPDPF PPFIA3 PPHLN1 PPIP5K2 PPM1H PPP1R11 PPP1R12A PPP1R12B PPP1R12C
PPP1R13L PPP1R17 PPP1R18 PPP1R1A PPP1R1B PPP1R1C PPP1R3A PPP1R3G PPP1R8 PPP2R5D PPP6R3 PRDM1 PREX1 PRICKLE3 PRKAG2 PRKD1 PRKD2 PRKD3 PRKDC PRM2 PRP4K PRPF19 PRPF38B PRPSAP2 PRR36
PRRC2A PRRC2C PRRT3 PTPN12 PTPN14 PTPRU PWWP2B PXN PYGB PYGL PYGM PYGO2 RACGAP1 RALA RALGAPA1 RAP1B RAPGEF2 RAPGEF6 RARA RARG RASAL2 RASAL3 RASGRF1 RASGRF2 RASGRP2
RASSF1 RASSF4 RBM10 RBM15 RBM15B RBM17 RBM27 RBM34 RBM5 RBM8A RBSN RECQL4 REM2 REXO1 RFX5 RGS18 RGS3 RHBDF2 RIF1 RIN2 RIPK1 RIPOR2 RIPOR3 RND3 RNF157
RNF169 RNF19A RNF208 RNF217 RPL15 RPL34 RPS6 RPS6KA2 RPS6KA4 RPTOR RRAD RSBN1 RSF1 RTN4 RUBCN RUNDC3A RUVBL2 RWDD2B RYR2 S1PR1 SACK1E SACK1G SACK1H SALL3 SAP30
SAP30L SAPCD2 SASH1 SASH3 SBSPON SCAF1 SCAP SCN7A SEC23A SECISBP2L SELENON SENP2 SENP7 SEPTIN1 SETD1A SETD2 SETX SF1 SGIP1 SGO2 SGPP1 SH2D3A SHE SIK1 SIK2
SKI SLA SLA2 SLAIN2 SLBP SLC18B1 SLC27A2 SLC39A7 SLC4A2 SLC66A2 SLC6A15 SLC8B1 SLC9A3 SLK SLX9 SMARCAD1 SMARCC1 SMARCC2 SMCHD1 SNPH SNX12 SNX3 SOBP SON SORBS2
SOX5 SOX6 SOX9 SP100 SPECC1L SPEG SPIRE2 SQSTM1 SRCAP SRF SRGAP3 SRRM1 SRRM2 SRSF10 SRSF12 SRSF2 STAG2 STAR STARD13 STARD8 STIM1 STK11 STK11IP STK24 STK32C
STX12 STYXL2 SUCO SUGP2 SUN1 SUN2 SUPT16H SUPT6H SVIL SYDE1 SYTL1 TAF15 TAL1 TATDN2 TBC1D1 TBC1D30 TBC1D4 TBX18 TBX21 TCF20 TCOF1 TEP1 TERT TFE3 TFEB
TGFB1I1 THEMIS2 THOC5 THRAP3 TJP3 TMEM131 TMEM169 TMEM40 TNFRSF11A TNFRSF1A TNIK TNNI3 TNS1 TNS3 TOP2A TOP2B TOR4A TP53BP1 TP53RK TRA2A TRA2B TRIM17 TRPC1 TRPC6 TRPS1
TSC2 TSPYL2 TTC39A TTC39B TTC7A TTN TUT7 TWIST1 UBA1 UBAC1 UBE2O UBR5 UCKL1 UFL1 UNKL URI1 USP13 USP34 USP35 USP6NL VANGL1 VASP VTN WDR4 WDR62
WDR81 WNK1 WNK4 WRNIP1 WWC3 XIAP XPC YJU2B ZBTB44 ZC3H11A ZC3H11B ZC3H13 ZC3HAV1 ZCCHC17 ZFC3H1 ZFP36L1 ZFP91 ZFR ZMYM3 ZMYM4 ZNF106 ZNF185 ZNF212 ZNF219 ZNF318
ZNF337 ZNF518A ZNF609 ZNF687 ZNF839
